Transcription factor: THAP7 (THAP domain containing 7)
Species: Homo sapiens
Database: ChEA3 tissue library, breast
Content: genes co-expressed with the factor in samples of this tissue

Co-expressed genes (300):
DUX4L12, GEMIN2P1, TRMT112P7, DNAJC19P2, POU5F1P2, ASCL5, EEF1DP8, TBC1D3P6, RP11-31H15.2, RP11-357G3.1, RP11-64C12.9, OR9G9, IPPKP1, RFKP1, RP11-359P18.8, PIK3R5, RP11-85L21.5, CSTP1, AHCYP4, VGLL2, RP11-368M16.5, SPATA3, OR6C3, COX11P1, RP11-453D16.1,
SLC47A1P1, AC092568.1, H2ACP1, AP000350.7, OR13C6P, RP11-260A9.1, GS1-388B5.5, RP11-468E2.6, SRIP1, ZFYVE9P2, OR2W5, LRRC14, KRTAP23-1, RPS12P27, ABT1P1, OR1L8, RP11-34H11.3, CRIPTOP7, UBA52P5, RP11-5P18.11, RP5-1025A1.2, SNX18P27, CEACAMP3, OR7G1, AP000457.2,
CDK2AP2P2, UBQLN4P1, AZIN2, IGHVII-30-1, NPFF, CCKAR, GJD3, RP11-332G1.1, MARK2P14, OR10G3, OR1M4P, RP11-314A15.2, PRLHR, HAND1, IGLV3-30, MTCO2P24, FMO8P, CTD-2509G16.1, RP11-261B23.1, PAWRP1, CHCHD2P8, RP11-793H13.10, ITGB7, RP11-59K5.1, H2AZP1,
MTND1P26, SAPCD2P2, IGHVII-31-1, RP4-657M3.2, TMEM247, GGN, SALL4P5, GS1-388B5.4, OR5M12P, EEF1GP7, TNP1, TREHP1, IGLCOR22-2, RP11-326L9.2, RP11-218C23.1, TRBVB, KLHL18, OR2S1P, RP11-467D10.2, PCDHA2, RP11-876N24.1, MAF, RPS2P28, RP11-73M18.11, AC006499.3,
RP11-438F14.10, SPHKAP, SPMIP10, BUB1B-PAK6, RP5-879K22.1, Z84721.4, MYBBP1A, OR2G2, WI2-2334D6.1, OR2G6, RP11-379K17.2, HCRTR1, PDX1, RP11-812E19.5, RSPO3, RP11-340I6.4, REG3A, RP1-31B8.1, RP11-123G9.1, IFNWP2, CDRT15P1, MTCO1P51, ENTR1P2, PEX16, HTR6,
SMARCD1, NIPA2P5, SLC22A2, RP11-670N15.2, MYH7, DND1P1, RP11-74M13.6, FRMD1, KLK1, ANKRD54P1, RP11-467H10.1, CH17-248H7.3, CROCCP1, RP11-677O4.4, CCR9, LL0XNC01-116E7.1, CIMAP2, CAPNS1P1, RPL7P43, OR2W4P, ATP6V1G1P3, DUX4, CTF1, ANHX, ITLN2,
GLULP6, SPATA31D2P, RP11-259G18.1, OR8J3, RPL7AP65, PCDHA12, AC104389.32, TUBA3GP, SLC6A21P, RP11-613F7.1, ZDHHC19, OGFOD2, GUCY2F, DAZAP2P1, HIRAP1, AC018641.7, CAP1P2, SLC35G4, RP5-1119A7.11, RHBDL3, CTBP2P6, CHRNA6, MUL1, VDAC2P3, MAST4,
RP11-3M1.3, BTG1P1, BCRP4, RBM17P2, DRC2, RP11-764I5.1, HMGN2P35, RP3-407E4.4, NIFKP9, RP11-368M16.9, POM121L14P, IFT70A, SAPCD2P4, RP1-172N19.4, PCDHA8, CCL3P1, AC004069.1, TNIP2, MTND4P1, RP5-1121H13.1, CHCHD2P4, OR4G1P, AC005014.5, RP11-536C10.12, NUP210P2,
RPL35AP19, C5orf52, SGCZ, ELFN1, RP11-93I21.2, NPM1P2, RP11-958J22.2, IQCF5, RP11-123N4.4, RP1-28C20.1, PRDM12, RP1-137F1.3, RP11-22N12.2, THRAP3P1, FAM182B, RP11-12A20.7, PCDHA9, NMRK2, NAGPA, STX1B, LL0XNC01-221F2.2, TCEA1P3, CENPUP1, LCE1E, RP11-385N17.3,
RP5-837I24.1, RP11-85D18.1, KATNBL1P1, GPR79P, MTCO2P33, RP11-471N19.1, YJU2, MYNN, FAM90A20, CLEC4M, SLC35E1P1, RP11-96J15.1, GRID2, ZNF513, GRIN3A, LUC7L, TOB2, KCNIP3, SCMH1, SLC45A1, TRIM15, DUSP2, KLHL22, CTD-2192J16.20, AC027612.4,
SMAD7, GPS2P2, TMEM202, AP001258.5, MTND2P4, IGLV3-32, TMCO5B, RP11-613H2.1, RP11-294C11.5, LA16C-60G3.7, OR5C1, SNRPCP11, LPAR2, ANKRD30BP3, AC092646.1, PRLH, RPL5P33, LMAN2, H2BC14, RP11-449I17.9, THEMIS3P, RP11-30M20.1, JMJD7, PABPN1L, THAP4,
SYNE3, LL0YNC03-29C1.1, GORAB, RAB19, IGKV1OR2-1, OTOP1, KLHDC8A, PMPCAP1, RTL4, RP11-367O10.1, S1PR5, RP11-100G15.7, CH507-236L23.2, CH507-338C24.2, RP11-536C10.11, CD1B, RP11-211A18.2, RP11-146E23.2, PRKAG3, ABCF2P1, PTH, IGHV3-30-2, DEFB133, PGAM1P2, IGLVI-68
